# dGMP salvage (GO:0106384)

Organism: Mus musculus
Source: miEAA, GO Annotations indirect mature

microRNAs (2):
mmu-miR-3065-5p, mmu-miR-338-5p
